Gene list: Deoxyadenosine monophosphate
Species: Homo sapiens
Database: Harmonizome dataset HMDB Metabolites of Enzymes
Link: http://www.hmdb.ca/metabolites/HMDB00905
Set type: metabolite
Association: protein-metabolite associations by manual literature curation
Measurement: association by literature curation

Genes (12):
NT5C, NT5C3A, AK2, AK7, NT5C1A, NT5M, AK1, NT5C1B, AK4, NT5E, NT5C2, AK5
